Organism: Homo sapiens
Source: PanglaoDB
Organ: Reproductive

Other markers (10):
- AREG (amphiregulin)
- CST7 (cystatin F)
- CTSW (cathepsin W)
- IGFBP1 (insulin like growth factor binding protein 1)
- IL32 (interleukin 32)
- KLRC1 (killer cell lectin like receptor C1)
- PRL (prolactin)
- TRDC (T cell receptor delta constant)
- XCL1 (X-C motif chemokine ligand 1)
- XCL2 (X-C motif chemokine ligand 2)

Cell type: Decidual cells
